microRNA: mmu-miR-34c-5p
Species: Mus musculus
Database: DIANA-TarBase v9

Targets supported by HITS-CLIP (1256):
Gsk3b, Preb, Spib, Ints7, Efl1, Wipf1, Pofut4, Prcp, Ar, Epc2, Fbxo11, Lipe, Rnf14, E2f8, Slc39a10, Srsf2, Tmem214, Nr4a1, Dmac2l, Plpp5, Ankrd44, Ikzf4, Lyst, Ago1, Tmco1,
Irf2bp2, Tsc22d3, Topors, Adnp, Zcchc14, Slc39a8, Lsm8, Yy1, Mblac2, Baz2a, Smarca4, Por, Mtss1, Arid2, Supt6, Piezo1, Cd82, Hycc2, Ypel3, Sbno1, Tti1, Bdh1, Hipk3, Atp6ap1, Caprin1,
Hectd4, Syvn1, Sema4b, Iqsec1, Tgfbi, Mettl15, Mdm4, Laptm5, Ap1ar, Stc1, Pnn, Plxnc1, Emsy, Sbf1, Ppp1r3c, Traf6, Esyt2, Acvr1, Virma, Cdh1, Erg28, Rbm26, Ptprj, Malt1, Mat2a,
Vill, Dhcr24, Sall2, Fbxo45, Tent4a, Disp1, Ube4b, Senp6, Tex10, Fxr2, Csnk1e, Acsl1, Slc35a3, Zfr, Dync1h1, Mgat5, Ankrd17, St8sia4, Ncbp1, Iws1, Pik3ip1, Ppp1r10, Hspa4l, Jak2, Qser1,
Atp5mc3, Nipsnap1, Cops3, Flnb, Pafah1b1, Arrdc3, Chd8, Pigt, Gak, Iqgap1, Usp5, Grhpr, Rtn3, Ep300, Prkar1a, Brd4, Smc3, Macf1, Zdhhc20, Enc1, Dennd4a, Fasn, Tbk1, Marchf7, Epb41,
Ergic1, Rmc1, Msl3, Rbm27, Slc25a13, Amfr, Fbxo3, Wdr74, Trim33, Akna, Abca3, Mapk1, Ptbp3, Diaph3, Taf5, Mmut, Huwe1, Cbfb, Esrp2, Tgfb1, Apbb1ip, Lrrc8d, Ei24, Usp42, Chdh,
Brd1, Atrx, Ugt2b1, Mob1b, Dnmt1, Csnk2b, Bltp2, Ptpn4, Mmp14, Pmpcb, Dcaf7, Fkbp15, Phip, Bop1, Smg1, Slc35b1, Irf2, Prrc2c, Arfgef1, Myh9, Zyg11a, Ist1, Mutyh, B4galnt1, Fam168b,
Gata3, Tbx3, Gapvd1, Gpatch8, Cic, Snrk, Zdhhc15, Psme3, Pip4p1, Ctnnb1, Ubr4, Ell2, Pak1ip1, Rnf19a, Ahctf1, Rpn2, Bhlhe40, Tln1, Fam120a, Cpd, Ctnna1, Foxo1, Cdc14b, Igfbp4, Acly,
Ints2, Rapgef4, Srp72, Esco2, Tcp1, Eeig1, Ints9, Tab2, Celf2, Chd7, Cluh, Tnpo1, Rbbp7, Phyhd1, Kctd12, Sec31a, Ctdspl2, Msh2, Fnbp1, Dip2b, Actb, Dst, Dcaf5, Nr4a3, Ephx2,
Birc6, Hdac1, Kdm6b, Ak2, Mlxip, Rai14, Pde4b, Ak4, Herc2, Kmt2c, Itm2b, Atp6v1h, Dicer1, Zfp592, Pck2, Hcfc1, Ppan, Nfix, Mtmr3, Ccng1, Usp39, Arhgdia, Qki, Rab14, Chd3,
Lcp1, Lpcat3, Stat2, Pank1, Ccnb2, Satb1, Rnf44, Cops2, Gnaq, Foxo3, Wars1, Cul5, Nacc2, Sf3b1, Dnm1l, Tcf7l2, Nono, Rif1, Wac, Cc2d1a, Chd1, Plxnb1, Nsd3, Usp25, Selenop,
Psmd2, Kdelr2, Mfsd1, Gdi2, Cald1, Zmynd8, Spry2, Clic4, Tbcd, Smdt1, Ypel2, Tbl1xr1, Ndufa8, Rab8b, Bmp2, Arfgef2, Rlf, Ube3c, Socs4, Pkd1, Golph3l, Sall1, Krt14, Hira, Ubap2l,
Inpp4b, Stk35, Cyth2, Ube2e3, Nr2c2, Rps6kb1, Arih1, Rassf8, Slc35a4, Pdcd4, Eef2, Pah, Poldip3, Itk, Mbd6, Nup37, Rictor, Mtif3, Adcy3, Dmxl2, Acox1, Zfp704, Elavl1, B230219D22Rik, Zfp516,
Ipo7, Wdr1, Snrnp200, Dennd1a, Arhgap26, Syap1, Tkt, Prdm1, Cdk6, Mtor, Polr3b, Gramd4, Ncbp2as2, Xrn1, Cdc27, Sesn1, H6pd, Arl4c, Herc1, Pcnx1, Nrdc, Flna, Elf4, Jmy, Gyg1,
Slc5a3, Sh2d3c, Aunip, B4galt6, Mthfd1l, Tex264, Papola, Ubash3b, Fkbp2, Eif2s2, Ndst1, Fosb, Mideas, Ikzf3, Kdm2a, Gpd2, Ifi27, Dpysl2, Zfp142, Arid4a, Tbc1d30, Jag2, Eif2a, Taf4b, Vcpip1,
Phaf1, Kmt2a, Zfp362, Rufy2, Slc75a1, Ap1b1, Fndc3a, Rspry1, Nfxl1, Smurf2, Ezh2, Tusc2, Nbr1, Rbm10, Ttbk2, Hpgds, Bcl11b, Cept1, Fn1, Vps35, Cdc50a, Sdhc, Vps13d, Usp48, Plin2,
Tfrc, Cltc, Sacs, Smchd1, Klf6, Ube2d1, Zyg11b, Mapk6, Camk2b, Lonrf1, Lrwd1, Hcfc2, Epn2, Ing2, Ccdc181, Pias2, Nampt, Mthfd1, Ccnt2, Hdac4, Itgal, Cggbp1, Cnot4, Azin1, Mfhas1,
Ap3d1, Ranbp9, Parp1, Gna13, Spred1, Xbp1, Bltp1, Stab1, Gpr174, Arfrp1, Sat1, Lnpep, Mnt, Zfyve26, Dgkz, Mospd1, Rnf128, Atg2a, Arrb1, Csnk1g3, Ddhd1, Lig3, Rhoq, mt-Nd5, Cpn1,
Tcerg1, Pde7a, Actn4, Tmem192, Maf, Gys2, Capza1, Bud31, Anxa2, Dpp9, Chmp4b, Kdm6a, Nup107, Hells, Cbx5, Zbtb4, Mbd5, Pygb, Retsat, Shoc2, Psd4, Spred2, Slc35a1, Adra1b, Oxr1,
Acp5, Dym, Dnajc10, Gpr85, Bbx, Pfkl, Wapl, Suco, Gpm6b, Pura, Snx19, Lta4h, Sema4c, Itgb1, Ptprf, Atxn7l3b, Wiz, Faf1, Cd6, Ythdf3, Top2b, Mtrex, Dhcr7, Atp1a1, Pgd,
Dixdc1, Plaur, Med14, Rnf6, Rnf213, Npepps, Thoc7, Lrch4, Med13, Ndrg1, Rnf167, Nfkb1, Acsl4, Lcor, Uba1, E2f4, Brk1, Clint1, Eif4g1, Klhl2, Ptprs, Tmem19, Pcdh12, Tnrc6c, Tex2,
Med25, Tnrc6a, Slc4a7, Supt16, Sf3b2, Rmnd5b, R3hdm2, Phf2, Idh1, Rnf123, Lmbrd1, Ppp1r11, Echdc1, Wwtr1, Dyrk2, Chic1, Nuf2, Setd2, Coxfa4, Mgll, Cfap20, H2-D1, Cyp20a1, Mapre1, Cnot6,
Slc38a4, Zc3h7a, Nup210, Exoc2, Tor1aip1, Rev3l, Top2a, Tpr, Arhgap42, Ypel5, Mtfr1, Polr1d, Tanc1, Clpp, Srgap2, Scd2, Phf12, Cdk16, Eya3, Lsm14a, Zfp281, Sik2, Macroh2a1, Ptpn9, Mib1,
Lrpprc, Orc5, Klkb1, Erlin1, Rplp1, Atg7, Patl1, Pgap2, Adipor2, Ube2q1, Srpk1, Tmcc1, Afm, Tob2, Ccr7, Ube2w, Tnfrsf4, Necap2, Ints3, Cp, Bag6, Ets2, Relch, Angptl2, Ddias,
Atp5f1c, Rsbn1l, Csnk1a1, Hpx, Copb1, Cacna1a, Rabgap1l, Rnf25, Marf1, Capza2, Tet3, Flot2, Rbms1, Zfp827, Tbck, Sp2, Runx1, Atxn1l, Spry1, Hal, H13, Nisch, Cblb, Sdc4, Rassf5,
Nlrp3, Slmap, Atp2c1, Limd2, Rps5, Calm3, Hpd, Pik3ap1, Arhgap45, Nme1, Bhlhe41, Smc1a, Ckap5, Bach1, Irs1, Atp2b1, Rnpepl1, Wwp1, Baz1a, Eprs1, Aak1, Taf2, Pten, Ctso, Fbxw2,
Map2k1, Tnks2, Bbc3, Vim, Rfx1, Epha2, Bmi1, Pdia6, Sfmbt1, Gm20547, Fam3c, Prpf8, Wdr44, Ubr3, Btaf1, Col14a1, Jarid2, Uba2, Arl5b, Traf7, Tor1aip2, Ecpas, Setd7, Sgpl1, G6pc1,
Adamtsl4, Ppp1r2, Usp19, Slc2a3, Snw1, Plxnb2, Inppl1, Vps26c, Met, Mindy2, Aopep, Egln3, Akap1, Stt3a, Ppp1r12a, Hpn, Ern1, Nufip2, Ago3, Taf1, Anapc2, Bptf, Slc15a3, Plcg1, Tsn,
Galnt7, Nr3c1, Kdm5b, Etnk2, Sesn3, Znrf3, Gls2, Mtif2, Zmym2, Zc3h14, Slco4a1, Maea, Sar1b, Gpx1, Sacm1l, Slbp, Cxcr4, Cfap97, Cope, Fem1b, Fbxl3, Gpam, Cmtm7, Notch1, Usp31,
Sppl2a, Zfp687, Picalm, Oat, Mpp2, Nadsyn1, Atp7a, Bgn, Zfp207, Zfp608, Ireb2, G2e3, Adamts6, Kdm7a, Selenbp2, Serpinc1, Ppwd1, Mef2d, Tut4, Zmiz2, Atp6v1a, Pan3, Sidt2, Pml, Ndst2,
Tdp2, Myb, Rnf4, Tgfbr1, Tuba1a, Nmt1, Mgat1, Btg2, Prr14l, Rapgef6, Nrp2, Slc10a1, Ino80d, Slc2a2, Cd47, Tab3, Suclg1, Yipf6, E2f3, Ptpn12, Eif3c, Extl3, Rnf130, C8a, Clcn3,
Hspa4, Pou2f1, Gatd3a, Zfp318, Cinp, Aldh4a1, Snx12, Mlec, Nptn, Tspan3, Cdc42, Bcl2, Metap1, Sp1, Tet2, Ehmt2, Plec, Mllt10, Tlk1, Aox3, Champ1, Ptpra, Med7, Cbx4, Rap2b,
Cacul1, Cps1, Spast, C3, Rrm1, Kat6a, Nnt, Retreg2, Btg1, Sap130, Laptm4a, Akap11, Rlim, Jakmip1, Mid2, Lpp, Resf1, Prpf4, Mtap, Efr3a, F12, Senp1, Enox2, Kif22, Dop1a,
Anapc11, Ppm1a, Vav3, Ptpn2, Hipk1, Noc2l, Cd151, Slc31a1, Chd4, Elf2, Brd10, Tpd52l2, Srrm2, Klf12, Ca8, Rnf11, Fmnl1, Ankfy1, BC005537, Copa, Apeh, Abcb7, Nsd2, Adam10, Nbeal1,
Atn1, Brd8, Nr4a2, Capn7, Itgb7, Cntd1, Srsf6, Bicd2, Ybx1, Ppp2r1b, Sptan1, Prpf4b, Fbxw8, Lrch1, Irgm1, Mfap3, Tbp, Slc25a26, Gramd1a, Maco1, Cyp2a5, Rsf1, Soat1, Nup88, Sf1,
Tcf12, Ythdc1, Kpna4, Jmjd1c, Trrap, Acvr1b, Sik3, Klf9, Arhgef6, Inpp4a, Mob3b, Fbxo7, Adnp2, Aebp2, Mon2, Cnot1, Sgo1, Nsun4, Nmd3, Mrpl12, Kat7, Tfdp2, Ugt2b36, Gabarap, Dynlrb1,
Msr1, Kmt2e, Mbnl1, Neurl3, Zfhx3, Zfp148, Efhd2, Pros1, Nup155, Mbd3, Pfkp, Parpbp, R3hdm1, Fbp1, Kmt2d, Hectd1, Rad21, Socs6, Plekhm1, Kbtbd2, Cul1, Nfat5, Clock, Uvrag, Akt3,
Celf1, Zc3h12c, Uhrf2, Arid5b, Mto1, Kctd9, Egr2, Mex3c, Ap2b1, Fbxl17, Slc72a1, Wnk1, Cyp3a13, Fbxo48, Fam8a1, Ankrd13a, Klhl28, Yrdc, Aff4, Nf1, Pdhb, Scfd1, Selenbp1, Mtmr4, Ndfip1,
Cdc25a, Actl6a, Vta1, Kcnn4, Josd1, Sod2, Prrg4, Smarcal1, Gpr183, Fli1, Itprid2, Sptbn1, Atp1b3, Crot, Eif3h, Gabpb1, Adipor1, Rab5c, B4galt7, Scly, Scaf4, Gprin3, Smcr8, Keap1, Rpf2,
Purb, Comt, Raver1, Trappc13, Rnf111, Eif4b, Ier5, Ppp2r5a, Myo1c, Pigr, Phf6, Fbxo28, BC004004, Sec14l2, Polr2a, Penk, Ppp6c, Tnrc18, Atp11c, Shmt1, Capn2, Ino80, Zhx3, Cul3, Zfp36,
Ttc14, Zfpl1, Dtl, Strn3, Ccnf, Evl, Fgfr3, Itpk1, Brd2, Rxra, Pi4kb, Gsap, Abcd1, Tcf20, Matr3, Atp11a, Dnhd1, Crk, Kdelr1, Cyfip2, Wasf2, Tnik, Setbp1, Setdb1, Aldoc,
Ap1g1, Rpl22, Nckap1, Pds5a, Garre1, Prrc2a, Ces1g, Mef2a, Casp2, Klhl15, Trim14, Rfc5, Xab2, Actr8, Cadps2, Atp6v1f, Ubr5, Mcfd2, Slc16a1, Plcxd1, Ano10, Lamp1, Socs1, Nfatc3, Dennd4b,
Rhot1, Ppard, Dnajc13, Secisbp2l, Dnajb5, Nudt3, Ubxn4, Rp2, Itsn2, Cyria, Eps15, Rbpj, Jade1, Mark2, Phf8, Fgfr2, Hmgcs1, Tma7, Rgcc, Slc35e2, Pitpna, Zdhhc2, Pfkfb3, Dnah8, Tmem258,
Gsta3, Slc16a6, Senp7, Cct7, Pdha1, Jag1, Atxn2, Taok1, Crebbp, Thada, Xpo5, Lgalsl, Ddx17, Dpp3, Ankib1, Ppp2ca, Zmym3, Kyat1, F2rl1, Ncoa7, Setd5, Cul2, Golga1, Dhx15, Adar,
Agtr1a, Dennd10, Parp8, Pias1, Nup98, Stap1, Hat1, Rtn4, Lonp2, Eml4, Fchsd2, Lpin2, Acbd3, Slc4a4, Rapgef5, Galnt1, Rbm39, Ank3, Med8, Eif3g, Ugcg, Mis18bp1, Khdrbs3, Cenpc1, Sdc3,
Eif6, Tnfrsf26, Otud4, Bzw1, Foxj2, Mettl25b, Cs, Pglyrp2, Ranbp6, Ttll5, C2cd5, Cish, Dctn2, Uhmk1, Wipi2, Mbd2, Svil, Nfya, Zbtb20, Osbpl8, Azi2, Atp5f1a, Abcf1, Tnpo3, Lgals9,
Rbm15, Smarcc2, Msi2, Naa25, Rps6ka3, Dusp2, Lrrc8a, Vtn, Calm1, Lrrc40, Rmnd5a, Mtfr1l, Rab3gap1, Sec24a, Usp8, Map3k5, Fbxo5, Slc30a5, Rrbp1, Snx2, Tfdp1, Rraga, Nek9, Zbtb41, Nrip1,
Zfp292, Tnrc6b, Usp7, Marchf6, Polr2b, Tbc1d15, Zfp36l1, Lims2, Ilrun, Wdr5, Dmxl1, Sri, Tbca, Mms19, Gmpr2, Cdc14a, Atp2a2, Snx1, Errfi1, Oxa1l, Ssbp2, Srcap, Ccdc51, Usp9x, Naa30,
Tiprl, Itga5, Rora, Ewsr1, Atf2, Atxn2l, Mrc1, Vps54, Nrn1, Dennd6a, Hipk2, Zbtb18, Mfsd2a, Mmd, Kifbp, Map3k1, Calcb, Ash1l, Lipa, Lcorl, Lrrc58, Arl8b, Ablim1, Etv3, Xpo1,
Tgfbr3, Rap2c, Ncoa3, Tinf2, Cnot6l, Bach2, Rfx5, Ankrd52, Tmem131, Rnf38, Galnt3, Furin, Rap1b, Dcp1a, Cdkn1b, Atg3, Wdr48, Ugt2b34, Crem, Smc5, Otub1, Eif4g3, Pitpnc1, Mylip, Aldoa,
Spc25, Mycbp2, Asns, Rab6a, Mga, Vcl

Targets supported by Western Blot (3):
Mycn Nanog Sox2
